# Nfix (nuclear factor I/X)

Organism: Mus musculus
Source: TFLink, small-scale evidence

Targets (2):
- Ckm (creatine kinase, muscle): inferred by curator [TRRUST]; PMID 29087512, 20178747
- Fam89b (family with sequence similarity 89, member B): inferred by curator [TRRUST]; PMID 9056636, 29087512
